# cardiac muscle cell differentiation

Organism: Mus musculus
Source: Gene Ontology annotations
Aspect: biological process
Evidence codes: IBA biological aspect of ancestor; IDA direct assay; IEA electronic annotation; IGI genetic interaction; IMP mutant phenotype; ISO sequence orthology; ISS sequence or structural similarity; NAS non-traceable author statement; TAS traceable author statement

The process in which a cardiac muscle precursor cell acquires specialized features of a cardiac muscle cell. Cardiac muscle cells are striated muscle cells that are responsible for heart contraction.

Genes annotated directly (47):
- Cripto (cripto, EGF-CFC family member): acts upstream of or within, IMP (occurs in heart) PMID:9876177
- Ift88 (intraflagellar transport 88): acts upstream of or within, IMP PMID:19654211; IMP (occurs in heart) PMID:19654211
- Tbx5 (T-box 5): acts upstream of or within, IGI with Gata4 (results in acquisition of features of cardiac muscle cell) PMID:20691899; IGI with Mef2c (results in acquisition of features of cardiac muscle cell) PMID:20691899 | involved in, IMP PMID:11431700
- T (brachyury, T-box transcription factor T): involved in, NAS PMID:9857019
- Grem1 (gremlin 1, DAN family BMP antagonist): involved in, IDA PMID:18545679
- Abcg2 (ATP binding cassette subfamily G member 2 (Junior blood group)): acts upstream of or within, IDA PMID:18787193; IMP PMID:18787193; IDA PMID:22116099; IMP PMID:33171190
- Mef2c (myocyte enhancer factor 2C): acts upstream of or within, IGI with Nkx2-5 (occurs in primitive ventricle cardiac muscle; results in acquisition of features of cardiac muscle cell) PMID:19035347; IGI with Tbx5 (results in acquisition of features of cardiac muscle cell) PMID:20691899; IGI with Gata4 (results in acquisition of features of cardiac muscle cell) PMID:20691899 | involved in, NAS PMID:21556048
- Cby1 (chibby family member 1, beta catenin antagonist): involved in, IMP PMID:17261658
- Mylk2 (myosin, light polypeptide kinase 2, skeletal muscle): involved in, NAS PMID:21556048
- Abcc2 (ATP-binding cassette, sub-family C member 2): acts upstream of or within, IMP PMID:33171190
- Nrg1 (neuregulin 1): involved in, IMP PMID:17336907
- Alpk3 (alpha-kinase 3): involved in, IMP PMID:11418590
- Gata6 (GATA binding protein 6): acts upstream of or within, IGI with Gata4 (results in acquisition of features of muscle cell) PMID:18400219; IGI with Gata4 (results in acquisition of features of epiblast cell) PMID:18400219; IMP (results in acquisition of features of epiblast cell) PMID:18400219
- Sik1 (salt inducible kinase 1): involved in, IMP PMID:20140255
- Asb2 (ankyrin repeat and SOCS box-containing 2): involved in, ISS; IEA; ISO
- Pax3 (paired box 3): involved in, NAS PMID:21556048
- Tbx3 (T-box 3): acts upstream of or within, IMP (occurs in heart atrium) PMID:17234970
- Nkx2-5 (NK2 homeobox 5): acts upstream of or within, IMP PMID:10021345; IMP (occurs in heart atrium) PMID:17234970; IGI with Mef2c (occurs in primitive ventricle cardiac muscle) PMID:19035347 | involved in, IDA PMID:9857019
- Sox6 (SRY (sex determining region Y)-box 6): acts upstream of or within, IDA (results in acquisition of features of cardiac muscle cell) PMID:14530442
- Rxra (retinoid X receptor alpha): involved in, TAS PMID:20299672
- Slc9a1 (solute carrier family 9 (sodium/hydrogen exchanger), member 1): acts upstream of or within, IMP (results in acquisition of features of embryonic stem cell) PMID:19011045
- Myod1 (myogenic differentiation 1): involved in, NAS PMID:21556048
- Pitx2 (paired-like homeodomain transcription factor 2): acts upstream of or within, IMP (occurs in heart) PMID:12397115; IMP (occurs in heart atrium) PMID:17234970
- Arid1a (AT-rich interaction domain 1A): acts upstream of or within, IMP PMID:24335282
- Kdm6b (KDM1 lysine (K)-specific demethylase 6B): involved in, IMP PMID:23856522
- Bmp2 (bone morphogenetic protein 2): involved in, IGI with Bmp4 (occurs in outflow tract) PMID:21145505; ISS; IEA; ISO
- Mesp1 (mesoderm posterior 1): involved in, IEA; ISO
- Nkx2-6 (NK2 homeobox 6): involved in, IEA
- Acadm (acyl-Coenzyme A dehydrogenase, medium chain): acts upstream of or within, IMP (occurs in cardiac muscle tissue) PMID:16121256
- Abcb1a (ATP-binding cassette, sub-family B member 1A): acts upstream of or within, IMP PMID:33171190
- Hand2 (heart and neural crest derivatives expressed 2): involved in, TAS (part of cardiac right ventricle morphogenesis) PMID:27783597
- 3425401B19Rik (RIKEN cDNA 3425401B19 gene): acts upstream of or within, IMP PMID:38950288
- Ctcf (CCCTC-binding factor): acts upstream of or within, IMP PMID:28846746
- Foxp1 (forkhead box P1): acts upstream of or within, IMP PMID:15342473; IMP PMID:20713518
- Tsc1 (TSC complex subunit 1): acts upstream of or within, IMP (occurs in heart; results in acquisition of features of cardiac muscle cell) PMID:11438694
- Akap13 (A kinase anchor protein 13): involved in, IMP PMID:20139090
- Bmp4 (bone morphogenetic protein 4): involved in, IGI with Bmp2 (occurs in outflow tract) PMID:21145505; NAS PMID:9857019
- Itgb1 (integrin beta 1 (fibronectin receptor beta)): acts upstream of or within, IMP (results in acquisition of features of cardiac muscle myoblast) PMID:9004034
- Nox4 (NADPH oxidase 4): acts upstream of or within, IMP PMID:16775014
- Gata4 (GATA binding protein 4): acts upstream of or within, IGI with Gata6 PMID:18400219; IMP PMID:18400219; IGI with Tbx5 (results in acquisition of features of cardiac muscle cell) PMID:20691899; IGI with Mef2c (results in acquisition of features of cardiac muscle cell) PMID:20691899 | involved in, NAS PMID:21556048; IEA
- Sirt6 (sirtuin 6): involved in, IMP PMID:29555651
- Greb1l (growth regulation by estrogen in breast cancer-like): acts upstream of or within, IMP PMID:37852253
- Cacybp (calcyclin binding protein): involved in, ISO
- Ift20 (intraflagellar transport 20): acts upstream of or within, IMP PMID:19654211
- AW551984 (expressed sequence AW551984): acts upstream of or within, IMP PMID:21554246
- Myocd (myocardin): involved in, IMP PMID:11439182; IBA; IEA
- Calr (calreticulin): involved in, IEA

Further genes annotated to more specific terms (77):
- Actc1 (actin, alpha, cardiac muscle 1)
- Actn2 (actinin alpha 2)
- Acvr1 (activin A receptor, type 1)
- Adprhl1 (ADP-ribosylhydrolase like 1)
- Adra1a (adrenergic receptor, alpha 1a)
- Adra1b (adrenergic receptor, alpha 1b)
- Agt (angiotensinogen)
- Agtr2 (angiotensin II receptor, type 2)
- Alpk2 (alpha-kinase 2)
- Ang2 (angiogenin, ribonuclease A family, member 2)
- Atg5 (autophagy related 5)
- Atg7 (autophagy related 7)
- Bmp10 (bone morphogenetic protein 10)
- Bmpr1a (bone morphogenetic protein receptor, type 1A)
- Camk2d (calcium/calmodulin-dependent protein kinase II, delta)
- Cav3 (caveolin 3)
- Cavin4 (caveolae associated 4)
- Ccnb1 (cyclin B1)
- Cdk1 (cyclin dependent kinase 1)
- Csrp3 (cysteine and glycine-rich protein 3)
- Cxadr (coxsackie virus and adenovirus receptor)
- Dicer1 (dicer 1, ribonuclease type III)
- Fhl2 (four and a half LIM domains 2)
- Fhod3 (formin homology 2 domain containing 3)
- Gsk3b (glycogen synthase kinase 3 beta)
- Hdac2 (histone deacetylase 2)
- Hey2 (hairy/enhancer-of-split related with YRPW motif 2)
- Hnrnpu (heterogeneous nuclear ribonucleoprotein U)
- Irx3 (Iroquois related homeobox 3)
- Isl1 (ISL1 transcription factor, LIM/homeodomain)
- Kcnj8 (potassium inwardly-rectifying channel, subfamily J, member 8)
- Large1 (LARGE xylosyl- and glucuronyltransferase 1)
- Lmna (lamin A)
- Lrrc10 (leucine rich repeat containing 10)
- Maml1 (mastermind like transcriptional coactivator 1)
- Map2k4 (mitogen-activated protein kinase kinase 4)
- Meis1 (Meis homeobox 1)
- Met (met proto-oncogene, receptor tyrosine kinase)
- Mir208a (microRNA 208a)
- Mtor (mechanistic target of rapamycin kinase)
- Myh10 (myosin, heavy polypeptide 10, non-muscle)
- Myh11 (myosin, heavy polypeptide 11, smooth muscle)
- Myh6 (myosin, heavy polypeptide 6, cardiac muscle, alpha)
- Myl2 (myosin, light polypeptide 2, regulatory, cardiac, slow)
- Mylk3 (myosin light chain kinase 3)
- Myo18b (myosin XVIIIb)
- Naglu (alpha-N-acetylglucosaminidase (Sanfilippo disease IIIB))
- Nebl (nebulette)
- Nppa (natriuretic peptide type A)
- Nrap (nebulin-related anchoring protein)
- Pdgfra (platelet derived growth factor receptor, alpha polypeptide)
- Pdgfrb (platelet derived growth factor receptor, beta polypeptide)
- Pdlim5 (PDZ and LIM domain 5)
- Plec (plectin)
- Popdc1 (popeye domain cAMP effector 1)
- Popdc2 (popeye domain containing 2)
- Prickle1 (prickle planar cell polarity protein 1)
- Prkg1 (protein kinase, cGMP-dependent, type I)
- Prox1 (prospero homeobox 1)
- Rara (retinoic acid receptor, alpha)
- Rarb (retinoic acid receptor, beta)
- Rxrb (retinoid X receptor beta)
- Sgcb (sarcoglycan, beta (dystrophin-associated glycoprotein))
- Sgcd (sarcoglycan, delta (dystrophin-associated glycoprotein))
- Shox2 (SHOX homeobox 2)
- Slc8a1 (solute carrier family 8 (sodium/calcium exchanger), member 1)
- Sorbs2 (sorbin and SH3 domain containing 2)
- Speg (SPEG complex locus)
- Srf (serum response factor)
- Tbx18 (T-box18)
- Tcap (titin-cap)
- Ttn (titin)
- Vegfa (vascular endothelial growth factor A)
- Wnt3a (WNT family member 3A)
- Wt1 (WT1 transcription factor)
- Xirp1 (xin actin-binding repeat containing 1)
- Zmpste24 (zinc metallopeptidase, STE24)

Identifier: GO:0055007
Synonyms: cardiomyocyte differentiation
Parent terms: is a cardiocyte differentiation; is a striated muscle cell differentiation; part of cardiac muscle tissue development
Child terms with annotated genes: atrial cardiac muscle cell differentiation (3); ventricular cardiac muscle cell differentiation (19); cardiac muscle cell development (80); cardiac pacemaker cell differentiation (12); cardiac muscle cell fate commitment (8); His-Purkinje system cell differentiation (4)
